Organism: Xenopus tropicalis
Source: Gene Ontology annotations
Aspect: biological process
Evidence codes: IBA biological aspect of ancestor; IEA electronic annotation

Genes annotated directly (2):
- leprotl1 (leptin receptor overlapping transcript like 1): involved in, IBA
- rad52 (RAD52 homolog, DNA repair protein): acts upstream of or within, IEA | involved in, IBA

Further genes annotated to more specific terms (3):
- rnf138 (ring finger protein 138)
- rbbp8 (retinoblastoma binding protein 8)
- helq (helicase, POLQ like)

GO term: double-strand break repair via single-strand annealing
Repair of a DSB made between two repeated sequences oriented in the same direction occurs primarily by the single strand annealing pathway. The ends of the break are processed by a 5' to 3' exonuclease, exposing complementary single-strand regions of the direct repeats that can anneal, resulting in a deletion of the unique DNA between the direct repeats.
Identifier: GO:0045002
Parent terms: is a double-strand break repair
Child terms with annotated genes: DNA double-strand break processing involved in repair via single-strand annealing (4)
